Autosomal recessive axonal Charcot-Marie-Tooth disease due to copper metabolism defect
Homo sapiens, Orphanet rare diseases and associated genes

A rare autosomal recessive axonal hereditary motor and sensory neuropathy characterized by motor-predominant axonal polyneuropathy due to a defect in copper metabolism. Patients become symptomatic in infancy or childhood with subtle motor delay or regression, manifesting with progressive weakness, muscle wasting, and absent reflexes in the lower and upper extremities. In addition, vibratory sensation is mildly diminished. Involvement of the face with weakness and fasciculation of facial muscles has also been described.

Identifier: ORPHA:521411
Parent terms: is a Disorder of copper metabolism; is a Neurometabolic disease; is a Autosomal recessive axonal hereditary motor and sensory neuropathy

Associated genes (1):
- SCO2 (synthesis of cytochrome C oxidase 2): disease-causing germline mutation(s), PMID:29351582
